microRNA set: phosphate ion uniporter activity (GO:0140787)
Species: Homo sapiens
Database: miEAA, GO Annotations indirect mature

microRNAs (20):
hsa-miR-1321, hsa-miR-133a-3p, hsa-miR-139-3p, hsa-miR-15a-5p, hsa-miR-3150b-3p, hsa-miR-335-5p, hsa-miR-4510, hsa-miR-4739, hsa-miR-4756-5p, hsa-miR-4784, hsa-miR-484, hsa-miR-6127, hsa-miR-6129, hsa-miR-6130, hsa-miR-6133, hsa-miR-6758-5p, hsa-miR-6856-5p, hsa-miR-6873-5p, hsa-miR-7106-5p, hsa-miR-765
